Organism: Gallus gallus
Source: Gene Ontology annotations
Aspect: molecular function
Evidence codes: ISS sequence or structural similarity

Genes annotated directly (1):
- TMEM70 (transmembrane protein 70): enables, ISS

GO term: mitochondrial proton-transporting ATP synthase complex binding
Binding to a mitochondrial proton-transporting ATP synthase complex.
Identifier: GO:0140260
Parent terms: is a protein-containing complex binding
